Organism: Mus musculus
Source: Mouse Genome Informatics, Mammalian Phenotype annotations of single-gene genotypes

Genes whose perturbation gives this phenotype (1):
- Vax1 (ventral anterior homeobox 1): Vax1<tm1Pgr>/Vax1<tm1Pgr> PMID:10601036

Phenotype: fused upper incisors
union of two adjacent incisor teeth in the maxilla
Identifier: MP:0030476
Synonyms: fused maxillary incisors; fused upper jaw incisors; joined maxillary incisors; joined upper incisors
Parent terms: is a abnormal upper incisor morphology; is a fused incisors
